GO term: folic acid-containing compound metabolic process
Species: Canis lupus familiaris
Database: Gene Ontology annotations
Description: The chemical reactions and pathways involving a folic acid-containing compound, i.e. any of a group of heterocyclic compounds based on the pteroic acid skeleton conjugated with one or more L-glutamic acid or L-glutamate units.
Identifier: GO:0006760
Synonyms: folate and derivative metabolic process; folate and derivative metabolism; folate-containing compound metabolic process; folate-containing compound metabolism; folic acid and derivative metabolic process; folic acid and derivative metabolism
Parent terms: is a modified amino acid metabolic process; is a pteridine-containing compound metabolic process
Child terms with annotated genes: folic acid-containing compound biosynthetic process (20); folic acid-containing compound catabolic process (3); dihydrofolate metabolic process (4); tetrahydrofolate metabolic process (21); folic acid metabolic process (8); tetrahydrofolylpolyglutamate metabolic process (2)
Aspect: biological process
Evidence codes: IEA electronic annotation

Genes annotated directly (3):
- MTHFD1L (methylenetetrahydrofolate dehydrogenase (NADP+ dependent) 1 like): involved in, IEA
- MTHFD2 (methylenetetrahydrofolate dehydrogenase (NADP+ dependent) 2, methenyltetrahydrofolate cyclohydrolase): involved in, IEA
- MTHFD2L (methylenetetrahydrofolate dehydrogenase (NADP+ dependent) 2 like): involved in, IEA

Further genes annotated to more specific terms (21):
A0A5F4C1E3 A0A8I3MZN5 A0A8I3NWY7 A0A8I3RQM2 A0A8I3S643 A0A8I3SBH2 ALDH1L1 ALDH1L2 DHFR FPGS GCH1 GGH LOC609612 MTHFD1 MTHFR MTHFS MTR MTRR SHMT1 SHMT2 SLC46A1
